microRNA set: positive regulation of vesicle fusion
Species: Homo sapiens
Database: miEAA, miRPathDB GO Biological process mature

microRNAs (2):
- hsa-miR-203a-3p
- hsa-miR-1296-5p
